Organism: Caenorhabditis elegans
Source: WormEnrichr library GO Molecular Function GeneRIF
Set type: genes linked to the term through PubMed papers that mention both

Genes (9):
- max-1 (PH domain-containing protein)
- fcd-2 (FANCD2)
- fncm-1 (FANCM (Fanconi anemia complex component M) homolog)
- capg-1 (Condensin complex subunit capg-1)
- ska-1 (SKA complex subunit 1)
- scc-3 (Cohesin subunit scc-3)
- wapl-1 (WAPL domain-containing protein;Wings apart-like protein homolog 1)
- hsf-1 (Heat shock transcription factor hsf-1)
- spr-5 (Lysine-specific histone demethylase 1)

Set: double-stranded DNA binding (GO:0003690)
